# ELF5 (E74 like ETS transcription factor 5)

Organism: Homo sapiens
Source: ChEA3 tissue library, all tissues
Content: genes co-expressed with the factor in samples of this tissue

Co-expressed genes (300):
CSN1S1 CSN3 LALBA CSN2 BTN1A1 CSN1S2AP CHRDL2 XDH OLAH CELP PIP CA6 CIDEA PXMP4 CLDN8 CEL MUC1 TRPS1 FABP3 ALDH3B2 PRLR ZNF812P AC234582.2 EFHD1 ST14
P2RX2 IQANK1 PROM2 EHF TMEM132A LTF LRRC26 TC2N CYP4Z2P MUC15 AC234582.1 SOSTDC1 ZBTB42 NECTIN4 ARRDC1 B4GALT1 VIPR1 LURAP1L AC069513.1 SPINT1 GPAT2 BHLHA15 VCX3A CCL28 GRHL2
VCX LARGE2 SSH3 C11orf52 BNIPL RAB25 WWC3 MGP ERBB3 PRSS8 TMEM184A PNMT SCNN1B ELMO3 SERINC2 ROPN1 EPN3 ABCC11 CYP4F23P IRX2-DT GATA3 VGLL1 FIBCD1 SLC9A2 GGT6
SLC37A1 PGCKA1 CPAMD8 MAPK13 FASN PADI2 CLDN4 AIF1L VDR CNOT12 JUP PGR TMEM139 HOXC10 GSE1 STAC2 CANT1 FKBP4 TP53I3 TJP3 AMY1B ENTPD2 IRX5 CYB561 SLC50A1
HID1 PLA2G3 TMPRSS13 ESRP2 IL33 PADI3 SOD3 VWA1 CLDN3 BSPRY TRPV6 RHPN1 CORO1B KCNK2 AL049758.2 CAMSAP3 GALNT6 MRC1 RP11-184J23.2 AC104304.4 RGL2 ATP2C2 MYO5C DDR1 KRT19
SLC30A2 KCTD3 PDCD4 HIBADH CNDP2 TFAP2C ARMC12 SERPINA6 RAB3D TMC4 BICDL2 NHSL3 PCDHB8 CDH1 SACK1H SNCG VAV3 BCAM ARHGEF37 GRAMD2A HSPB1 ELAPOR1 TACSTD2 NPDC1 VCX3B
PRSS22 IRX3 TMBIM6 SACK1F TMEM236 CREB3L4 MYORG C6orf15 MPP7 TAX1BP1 HOXC11 ZG16B DHTKD1 TM7SF2 TAF9BP1 TSPAN13 PSMB3 EMP2 GSTM3 THEM6 ESRP1 SLC46A3 AP1M2 ADCY6 TRPM4
XG PLPP2 ZNF552 ARRB1 TRIL XBP1 AMY1C PATJ DEGS2 TINCR ABCC5 CD24 RAB1B PLEKHH3 PPP1R13L SHANK2 CDC42BPG CYB5A HFE SPTLC2 ACOT4 GK5 IL17RC NHERF1 TDRD5
SH3YL1 MAGEC2 SOX13 EPS8L1 IFI6 VTCN1 HSPA8P3 GLOD5 NAALADL2 PRPS2 CKMT1A SPNS2 LPO NCMAP PTGER3 ANXA9 LDHD RBBP8NL C4BPA SYNE4 S100A1 THNSL2 NIPAL2 CRABP2 CRACR2B
AZGP1 LPL C18orf63 ADAM15 RAB5B TTC39A NF1 ARPIN HCAR1 VPS37C ELL3 AKT1 FOLR1 GHR CHMP4C MCCC2 SIDT1 CCDC6 DVL3 CLMN RHOV REEP5 SULT2B1 SEC16B ALDH1L1
EPHB3 STARD10 SLC35E1 CTD-2325A15.3 C9orf152 MUC20 GFUS PPP1R13B SRMS PLEKHG4B RAB15 TMED3 C6orf141 FOXA1 SYCP2 SLCO4C1 KIAA1217 PTPRF IL19 ACLY PACSIN3 NECAB3 SPDEF LDAF1 XYLT2
CREB3L1 RP11-346M5.1 BRINP1 MIEN1 ZNF823 SLC29A2 GRHL1 GUCY1B2 WWC1 PER2 AACS PRRG4 SMIM14 ABCA12 SLC5A6 SFXN2 SYT7 NCAM2 ROPN1B ERLIN2 ARSD SOWAHB FAM174B STAP2 ARHGEF38
